Rell1
Mus musculus, miEAA, NPInter mature

microRNAs (10):
mmu-miR-19b-3p mmu-miR-21a-3p mmu-miR-21c mmu-miR-1198-5p mmu-miR-1943-5p mmu-miR-19a-3p mmu-miR-1187 mmu-miR-3072-3p mmu-miR-653-5p mmu-miR-582-3p
